Organism: Homo sapiens
Source: Harmonizome
Chemical-gene interactions curated from literature

Methylthiouracil: AGTR2
  A 9,11,15-octadecatrienoic acid that has formula C5H6N2OS. (Chemical Entities of Biological Interest Ontology, CHEBI_82346)
Cephalothin: BAX, CASP3, TP53
XCT790: CASP3, CASP7, CASP8, CASP9, ESRRA, PPARGC1A
  A cinnamamide that has formula C23H13F9N4O3S. (Chemical Entities of Biological Interest Ontology, CHEBI_79999)
beta-nitrostyrene: IL6
Biphenyl Compounds: AR
bensulide: NR1I2
  A benzene that has formula C14H24NO4PS3. (Chemical Entities of Biological Interest Ontology, CHEBI_81899)
acifran: HCAR2, HCAR3, MAPK1, MAPK3, PPARG
Cysteine Proteinase Inhibitors: APOE, CLU
  Any protease inhibitor that restricts the action of a cysteine protease. (Chemical Entities of Biological Interest Ontology, CHEBI_64152)
nomegestrol acetate: CRP
diallyl sulfone: CYP2E1, GH1, KRAS
brilliant blue: CHRNA4, CHRNB2, GRIN2A
  An organic molecular entity that has formula C37H34N2Na2O9S3. (Chemical Entities of Biological Interest Ontology, CHEBI_82411)
hard metal: NOS2, NOS3
ABVD protocol: FSHB, LHB
manganese sulfate: GLUL, IL6, TNF
citronellol: TRPV1, UGT2B15
  A monoterpenoid that is oct-6-ene substituted by a hydroxy group at position 1 and methyl groups at positions 3 and 7. (Chemical Entities of Biological Interest Ontology, CHEBI_50462)
poly-N-acetyllactosamine: CHST5, CHST6
  An aminoglycan composed of a backbone of N-acetyllactosamine repeating units that are joined to each other via beta-(1->3)-linkages. (Chemical Entities of Biological Interest Ontology, CHEBI_26174)
SIB 1757: NOS2
dimethomorph: PDE4A
  A mixture of (E)- and (Z)-dimethomorph in an unspecified ratio. It is used as a systemic fungicide used on vines, potatoes, and greenhouse crops; only the Z isomer has fungicidal activity. (Chemical Entities of Biological Interest Ontology, CHEBI_81848)
xyloglucan: IL1B, IL6, TNF
  A glucan that consists of a backbone of alpha-(1->4)-linked glucose residues, most of which are substituted with (1->6)-linked xylose side-chains. (Chemical Entities of Biological Interest Ontology, CHEBI_18233)
Galantamine: ACHE, BCHE, CES2, CHRNA4, CHRNB2
EXP3174: SLC22A9
robinetin: ABCC1, ABCC2
  A flavone that has formula C15H10O7. (Chemical Entities of Biological Interest Ontology, CHEBI_8876)
NSC 689534: CASP3, CASP7, CAT, HMOX1, HSPA6, PARP1
dienochlor: HSP90B1, HSPA5, HSPB1
  An organochlorine compound that has formula C10Cl10. (Chemical Entities of Biological Interest Ontology, CHEBI_81753)
bifenox: AHR, AR, NR1I2
bunitrolol: REN
sulfanitran: ABCC2
Ethylmercury Compounds: IFNG, IL1B, TNF
CHF 5022: APP
pregnenolone sulfate: GABRA1, GABRB2, GABRG2, GLRA1, SLC10A6
  A steroid sulfate that has formula C21H32O5S. (Chemical Entities of Biological Interest Ontology, CHEBI_35420)

Collection: CTD Gene-Chemical Interactions
